Organism: Bos taurus
Source: Gene Ontology annotations
Aspect: biological process
Evidence codes: IEA electronic annotation

Genes annotated directly: involved in, IEA (6):
ATP7A, GIPC1, MC1R, PMEL, TYRP1, ZEB2

GO term: positive regulation of melanin biosynthetic process
Any process that activates or increases the rate or extent of the chemical reactions and pathways resulting in the formation of melanin.
Identifier: GO:0048023
Synonyms: positive regulation of melanin anabolism; positive regulation of melanin biosynthesis; positive regulation of melanin formation; positive regulation of melanin synthesis; up regulation of melanin biosynthetic process; up-regulation of melanin biosynthetic process
Parent terms: is a regulation of melanin biosynthetic process; is a positive regulation of secondary metabolite biosynthetic process
Regulates: positively regulates melanin biosynthetic process
